# L-817,818

Organism: Homo sapiens
Source: Probes & Drugs

Targets (7):
- SSTR1 (somatostatin receptor 1): biochemical pActivity 8.48
- SSTR3 (somatostatin receptor 3): biochemical pActivity 7.19
- SSTR5 (somatostatin receptor 5): biochemical pActivity 9.4
- SSTR2 (somatostatin receptor 2): biochemical pActivity 7.28
- FFP: biochemical pActivity 4.2
- GLA (galactosidase alpha): biochemical pActivity 4.45
- SSTR4 (somatostatin receptor 4): biochemical pActivity 7.09
